Phenotype: abnormal red blood cell deformability
Species: Mus musculus
Database: Mouse Genome Informatics, Mammalian Phenotype annotations of single-gene genotypes
Description: a measure (DImax) related to cell surface area, of the changeability of the membrane of circulating oxygen transporting cells as a function of physiologically relevant osmolality at a constant applied shear stress
Identifier: MP:0009568
Synonyms: abnormal RBC deformability
Parent terms: is a abnormal erythrocyte morphology

Genes whose perturbation gives this phenotype (3):
- Spta1 (spectrin alpha, erythrocytic 1): Spta1<sph-2Bc>/Spta1<sph-2Bc> PMID:12393645; Spta1<sph-ha>/Spta1<sph-ha> PMID:12393645
- Prkag1 (protein kinase, AMP-activated, gamma 1 non-catalytic subunit): Prkag1<tm1.2Mfor>/Prkag1<tm1.2Mfor> PMID:20881209
- Kcnn4 (potassium intermediate/small conductance calcium-activated channel, subfamily N, member 4): Kcnn4<tm1Rklr>/Kcnn4<tm1Rklr> PMID:19037656
